# Liver Failure

Organism: Rattus norvegicus
Source: Rat Genome Database disease ontology annotations
Evidence codes: IEP expression pattern; IMP mutant phenotype; ISO sequence orthology

Severe inability of the LIVER to perform its normal metabolic functions, as evidenced by severe JAUNDICE and abnormal serum levels of AMMONIA; BILIRUBIN; ALKALINE PHOSPHATASE; ASPARTATE AMINOTRANSFERASE; LACTATE DEHYDROGENASES; and albumin/globulin ratio. (Blakiston's Gould Medical Dictionary, 4th ed)

Genes annotated directly (33):
- Asl (argininosuccinate lyase): IEP PMID:11779202
- Acadm (acyl-CoA dehydrogenase medium chain): ISO from CTD PMID:9090694
- Rps6 (ribosomal protein S6): IEP PMID:501300
- Hbb-b1 (hemoglobin, beta adult major chain): ISO from ClinVar PMID:1353069
- Arg1 (arginase 1): IEP PMID:11779202
- Pmm2 (phosphomannomutase 2): ISO from ClinVar PMID:10571956
- Rps9 (ribosomal protein S9): IEP PMID:501300
- Cps1 (carbamoyl-phosphate synthase 1): IEP PMID:11779202; IEP PMID:8836904
- Trmu (tRNA mitochondrial 2-thiouridylase): ISO from ClinVar
- Atp7b (ATPase copper transporting beta): ISO from ClinVar PMID:22484412
- Dld (dihydrolipoamide dehydrogenase): ISO from ClinVar PMID:11186938
- Galt (galactose-1-phosphate uridylyltransferase): ISO from ClinVar PMID:10070616
- Ass1 (argininosuccinate synthase 1): IEP PMID:11779202
- Cd163 (CD163 molecule): ISO PMID:24597777; ISO PMID:26339412
- Nbas (NBAS subunit of NRZ tethering complex): ISO from ClinVar PMID:25741868
- Orm1 (orosomucoid 1): ISO from CTD PMID:18256743
- Aars1 (alanyl-tRNA synthetase 1): ISO from ClinVar PMID:25741868
- Fah (fumarylacetoacetate hydrolase): IMP PMID:27510266
- G6pc1 (glucose-6-phosphatase catalytic subunit 1): disease progression, ISO PMID:24583248
- Gnb1 (G protein subunit beta 1): ISO from ClinVar PMID:25485910
- F2 (coagulation factor II, thrombin): ISO from CTD PMID:18618250 | severity, ISO PMID:7615203
- Vegfa (vascular endothelial growth factor A): ISO from CTD PMID:16757304
- Abcb4 (ATP binding cassette subfamily B member 4): ISO from ClinVar PMID:20422496
- Gys2 (glycogen synthase 2): ISO from ClinVar PMID:16199547
- Rps10 (ribosomal protein S10): IEP PMID:501300
- Il18 (interleukin 18): treatment, IEP PMID:23155311
- Wars2 (tryptophanyl tRNA synthetase 2 (mitochondrial)): ISO from ClinVar PMID:28492532
- Abcb11 (ATP binding cassette subfamily B member 11): ISO from ClinVar PMID:18395098
- Yars1 (tyrosyl-tRNA synthetase 1): ISO from ClinVar PMID:27633801
- Alms1 (ALMS1, centrosome and basal body associated protein): ISO from ClinVar PMID:25741868
- Dguok (deoxyguanosine kinase): ISO from ClinVar PMID:25741868
- Atg7 (autophagy related 7): ISO from CTD PMID:26483381
- Otc (ornithine transcarbamylase): IEP PMID:11779202

Further genes annotated to more specific terms (130):
- Ptgs2 (prostaglandin-endoperoxide synthase 2)
- Mir146a (microRNA 146a)
- Fbp1 (fructose-bisphosphatase 1)
- Ucp2 (uncoupling protein 2)
- Gabrb1 (gamma-aminobutyric acid type A receptor subunit beta1)
- Met (MET proto-oncogene, receptor tyrosine kinase)
- Ins1 (insulin 1)
- Fga (fibrinogen alpha chain)
- Fst (follistatin)
- Psmd11 (proteasome 26S subunit, non-ATPase 11)
- Glul (glutamate-ammonia ligase)
- Ern1 (endoplasmic reticulum to nucleus signaling 1)
- Nos2 (nitric oxide synthase 2)
- Mdh1 (malate dehydrogenase 1)
- Apoc2 (apolipoprotein C2)
- Ripk3 (receptor-interacting serine-threonine kinase 3)
- G6pd (glucose-6-phosphate dehydrogenase)
- Ccl4 (C-C motif chemokine ligand 4)
- Casp3 (caspase 3)
- Cd74 (CD74 molecule)
- Nos1 (nitric oxide synthase 1)
- Lars1 (leucyl-tRNA synthetase 1)
- Mir221 (microRNA 221)
- Maob (monoamine oxidase B)
- Mapk8 (mitogen-activated protein kinase 8)
- Il21 (interleukin 21)
- Lep (leptin)
- Epor (erythropoietin receptor)
- Gpnmb (glycoprotein nmb)
- Mrps22 (mitochondrial ribosomal protein S22)
- H4c1 (H4 clustered histone 1)
- Maoa (monoamine oxidase A)
- Tlr4 (toll-like receptor 4)
- Serpinc1 (serpin family C member 1)
- F5 (coagulation factor V)
- Alb (albumin)
- Nos3 (nitric oxide synthase 3)
- Csf3 (colony stimulating factor 3)
- Gfm1 (G elongation factor, mitochondrial 1)
- Ppp1r15a (protein phosphatase 1, regulatory subunit 15A)
- Casp9 (caspase 9)
- Ptafr (platelet-activating factor receptor)
- Il6 (interleukin 6)
- S100b (S100 calcium binding protein B)
- Abo (ABO, alpha 1-3-N-acetylgalactosaminyltransferase and alpha 1-3-galactosyltransferase)
- Il1rl1 (interleukin 1 receptor-like 1)
- Cd14 (CD14 molecule)
- Tnfrsf1a (TNF receptor superfamily member 1A)
- Ltc4s (leukotriene C4 synthase)
- Col1a2 (collagen type I alpha 2 chain)
- Casp8 (caspase 8)
- Mrpl44 (mitochondrial ribosomal protein L44)
- Ccl3 (C-C motif chemokine ligand 3)
- Pomc (proopiomelanocortin)
- Kit (KIT proto-oncogene receptor tyrosine kinase)
- Gabrg2 (gamma-aminobutyric acid type A receptor subunit gamma 2)
- Gpt (glutamic--pyruvic transaminase)
- Thbd (thrombomodulin)
- Cast (calpastatin)
- Hif1a (hypoxia inducible factor 1 subunit alpha)
- Panx1 (Pannexin 1)
- Scyl1 (SCY1 like pseudokinase 1)
- Vars2 (valyl-tRNA synthetase 2, mitochondrial)
- Il27 (interleukin 27)
- Mir122 (microRNA 122)
- Lrp1 (LDL receptor related protein 1)
- Prkdc (protein kinase, DNA-activated, catalytic subunit)
- Mpv17 (mitochondrial inner membrane protein MPV17)
- Gfm2 (GTP dependent ribosome recycling factor mitochondrial 2)
- Fabp1 (fatty acid binding protein 1)
- Ifnl3 (interferon, lambda 3)
- Ccl20 (C-C motif chemokine ligand 20)
- Glud1 (glutamate dehydrogenase 1)
- RT1-Bb (RT1 class II, locus Bb)
- Kcnj10 (potassium inwardly-rectifying channel, subfamily J, member 10)
- Anp32a (acidic nuclear phosphoprotein 32 family member A)
- Tfam (transcription factor A, mitochondrial)
- Nars2 (asparaginyl-tRNA synthetase 2, mitochondrial)
- Rint1 (RAD50 interactor 1)
- Ugt1a1 (UDP glucuronosyltransferase family 1 member A1)
- Tnf (tumor necrosis factor)
- Brip1 (BRCA1 interacting DNA helicase 1)
- Il10 (interleukin 10)
- Foxp3 (forkhead box P3)
- Gfer (growth factor, augmenter of liver regeneration)
- Polg (DNA polymerase gamma, catalytic subunit)
- Hmox1 (heme oxygenase 1)
- Xbp1 (X-box binding protein 1)
- Ptgs1 (prostaglandin-endoperoxide synthase 1)
- Insr (insulin receptor)
- Abcc2 (ATP binding cassette subfamily C member 2)
- Lta (lymphotoxin alpha)
- Sco1 (synthesis of cytochrome C oxidase 1)
- Hgf (hepatocyte growth factor)
- Il1rn (interleukin 1 receptor antagonist)
- Oprm1 (opioid receptor, mu 1)
- Tgfb1 (transforming growth factor, beta 1)
- Tspo (translocator protein)
- Krt18 (keratin 18)
- Gsn (gelsolin)
- RT1-Db1 (RT1 class II, locus Db1)
- Qdpr (quinoid dihydropteridine reductase)
- Fbp2 (fructose-bisphosphatase 2)
- Hmgb1 (high mobility group box 1)
- Gabra1 (gamma-aminobutyric acid type A receptor subunit alpha 1)
- Idh1 (isocitrate dehydrogenase (NADP(+)) 1)
- Casp12 (caspase 12)
- Abcb1b (ATP-binding cassette, sub-family B member 1B)
- Tlr3 (toll-like receptor 3)
- Atm (ATM serine/threonine kinase)
- Mir223 (microRNA 223)
- Gc (vitamin D binding protein)
- Eif2ak3 (eukaryotic translation initiation factor 2 alpha kinase 3)
- Inhba (inhibin subunit beta A)
- mt-Atp8 (ATP synthase 8, mitochondrial)
- Rida (reactive intermediate imine deaminase A)
- Faslg (Fas ligand)
- Cdan1 (codanin 1)
- Mgst2 (microsomal glutathione S-transferase 2)
- F7 (coagulation factor VII)
- Fas (Fas cell surface death receptor)
- Gria1 (glutamate ionotropic receptor AMPA type subunit 1)
- Cxcl10 (C-X-C motif chemokine ligand 10)
- Ldha (lactate dehydrogenase A)
- Ccl5 (C-C motif chemokine ligand 5)
- Ccl2 (C-C motif chemokine ligand 2)
- Ins2 (insulin 2)
- Angpt2 (angiopoietin 2)
- Hspa8 (heat shock protein family A (Hsp70) member 8)
- Krt8 (keratin 8)

Identifier: DOID:9007874
Synonyms: Hepatic Failure
Parent terms: is a Hepatic Insufficiency
Child terms with annotated genes: hepatic encephalopathy (35); Acute Liver Failure (103); End Stage Liver Disease (9)
